Structure: intraretinal space
Species: Mus musculus
Database: Alliance of Genome Resources curated wild-type expression
Identifier: EMAPA:17170
Parent terms: part of retina
Aspect: anatomical structure

Genes expressed here (3):
- Ctsb (cathepsin B): (TS18, RNA in situ) PMID:21648018
- Ctsd (cathepsin D): (TS18, RNA in situ) PMID:21648018
- Lamc2 (laminin, gamma 2): (TS27, immunohistochemistry) PMID:22222602; (TS28, immunohistochemistry) PMID:22222602; 2 more
